Set: zinc ion transmembrane transport
Species: Homo sapiens
Database: Harmonizome dataset GO Biological Process Annotations 2025
Description: A process in which a zinc ion is transported from one side of a membrane to the other by means of some agent such as a transporter or pore. (Gene Ontology, GO_0071577)
Link: http://amigo.geneontology.org/amigo/term/GO:0071577
Set type: biological process
Association: gene-biological process associations from curated gene annotations
Measurement: association by literature curation

Genes (24):
- SLC30A1 (solute carrier family 30 member 1)
- SLC30A10 (solute carrier family 30 member 10)
- SLC30A2 (solute carrier family 30 member 2)
- SLC30A3 (solute carrier family 30 member 3)
- SLC30A4 (solute carrier family 30 member 4)
- SLC30A5 (solute carrier family 30 member 5)
- SLC30A8 (solute carrier family 30 member 8)
- SLC39A1 (solute carrier family 39 member 1)
- SLC39A10 (solute carrier family 39 member 10)
- SLC39A11 (solute carrier family 39 member 11)
- SLC39A12 (solute carrier family 39 member 12)
- SLC39A13 (solute carrier family 39 member 13)
- SLC39A14 (solute carrier family 39 member 14)
- SLC39A2 (solute carrier family 39 member 2)
- SLC39A3 (solute carrier family 39 member 3)
- SLC39A4 (solute carrier family 39 member 4)
- SLC39A5 (solute carrier family 39 member 5)
- SLC39A6 (solute carrier family 39 member 6)
- SLC39A7 (solute carrier family 39 member 7)
- SLC39A8 (solute carrier family 39 member 8)
- SLC39A9 (solute carrier family 39 member 9)
- TMEM163 (transmembrane protein 163)
- TRPM2 (transient receptor potential cation channel subfamily M member 2)
- TRPM3 (transient receptor potential cation channel subfamily M member 3)
